Cell type: Neutrophil, Airway
Species: Homo sapiens
Database: CellMarker 2.0
Cell Ontology: CL:0000775
Papers: Longitudinal profiling of respiratory and systemic immune responses reveals myeloid cell-driven lung inflammation in severe COVID-19. Immunity 2021 (PMID 33765436)
Tissue: Airway
Condition: normal

Marker genes (1):
- FCGR3B (Fc gamma receptor IIIb): experiment (PMID 33765436)
